Organism: Homo sapiens
Source: Harmonizome dataset HMDB Metabolites of Enzymes
Set type: metabolite
Association: protein-metabolite associations by manual literature curation
Measurement: association by literature curation

Genes (34):
APOA1 APOA4 APOA5 APOB APOC3 APOE CD36 CEL CES1 CETP CPT1A CPT1B CPT2 DGAT1 DGAT2 LIPA LIPC LIPE LIPF LIPG LPL MGLL MOGAT1 MOGAT2 MOGAT3
MTTP P4HB PLB1 PNLIP PNLIPRP1 PNLIPRP2 PNPLA3 PNPLA4 SLC27A1

Set: TG(24:0/20:4(5Z,8Z,11Z,14Z)/20:4(8Z,11Z,14Z,17Z))
Link: http://www.hmdb.ca/metabolites/HMDB47480
